Organism: Xenopus laevis
Source: Alliance of Genome Resources curated wild-type expression (part 4 of 6)

Genes expressed here, continued:
- mid2.L: (NF stage 32, RNA in situ) PMID:20534674
- midn.L: (NF stage 29 and 30, RNA in situ) PMID:20503379
- mief1.S: (NF stage 23 to 25, RNA in situ) PMID:24155242; (NF stage 32, RNA in situ) PMID:24155242; 1 more
- mif.L: (NF stage 26, RNA in situ) PMID:15024012; (NF stage 33 and 34, RNA in situ) PMID:15024012
- mig30.L: (NF stage 31, RNA in situ) PMID:16894599; (NF stage 28, RNA in situ) PMID:16894599; 1 more
- mitf.L (melanocyte inducing transcription factor L homeolog): (NF stage 46, RNA in situ) PMID:29920861; (NF stage 1 to 66, RNA in situ) PMID:29920861
- mitf.S: (NF stage 21 to 22, RNA in situ) PMID:15108314; (NF stage 23, RNA in situ) PMID:15108314
- mkln1.L: (NF stage 33 and 34, RNA in situ) PMID:35543155
- mlec.S: (NF stage 20, RNA in situ) PMID:18524852; (NF stage 32, RNA in situ) PMID:18524852
- mmp14.L: (NF stage 22, RNA in situ) PMID:15305302; (NF stage 21 to 23, RNA in situ) PMID:30079980; 1 more
- mmp15.L: (NF stage 29 and 30, RNA in situ) PMID:15305302
- mmp16.L (matrix metallopeptidase 16 L homeolog): (NF stage 15 to 33/34, RNA in situ) PMID:16609697
- mmp28.L: (NF stage 53 to 55, RNA in situ) PMID:17823957; (NF stage 55, RNA in situ) PMID:17823957
- mmp9.S: (NF stage 37 and 38, RNA in situ) PMID:10767082; (NF stage 62 to 63, RNA in situ) PMID:16681648
- mnt.L (MAX network transcriptional repressor L homeolog): (NF stage 13 to 21, RNA in situ) PMID:15973701; (NF stage 27, RNA in situ) PMID:15973701; 2 more
- mnx1.L: (NF stage 18, RNA in situ) PMID:29042477; (NF stage 18, RNA in situ) PMID:21035438; 4 more
- mpo.L: (NF stage 35 and 36, RNA in situ) PMID:21069823; (NF stage 27, RNA in situ) PMID:12204257
- msc.L: (NF stage 35 and 36, RNA in situ) PMID:26042028; (NF stage 33 and 34, RNA in situ) PMID:26042028
- msgn1.L (mesogenin 1 L homeolog): (NF stage 28, RNA in situ) PMID:22954963; (NF stage 35 and 36, RNA in situ) PMID:10354484
- msgn1.S: (NF stage 27, RNA in situ) PMID:19035338
- msi1.L: (NF stage 26 to 32, RNA in situ) PMID:28634230
- msi1.S: (NF stage 47, RNA in situ) PMID:23238877
- mst1.S: (NF stage 20, RNA in situ) PMID:9025073; (NF stage 22, RNA in situ) PMID:9025073; 3 more
- msx1.L: (NF stage 33 and 34, RNA in situ) PMID:18585979; (NF stage 33 and 34, RNA in situ) PMID:19322766; 13 more
- msx1.S: (NF stage 33 and 34, RNA in situ) PMID:25446275; (NF stage 35 and 36, RNA in situ) PMID:25446275
- mt-cyb: (NF stage 29 and 30, RNA in situ) PMID:19347954
- mt4.L: (NF stage 62, RNA in situ) PMID:10610032; (NF stage 37 and 38, RNA in situ) PMID:10610032; 1 more
- mta1.L: (NF stage 26 to 32, RNA in situ) PMID:28634230
- mtnr1b.L: (NF stage 40 to 66, RNA in situ) PMID:9878796
- mtor.L (mechanistic target of rapamycin kinase L homeolog): (NF stage 37 and 38, RNA in situ) PMID:21069826; (NF stage 37 and 38, RNA in situ) PMID:24733901; 1 more
- mtss1.2.L: (NF stage 28 to 35/36, RNA in situ) PMID:21471152; (NF stage 28, RNA in situ) PMID:21471152; 2 more
- mturn.S: (NF stage 31, RNA in situ) PMID:24095902; (NF stage 9 to 31, RNA in situ) PMID:24095902; 1 more
- musk.S: (NF stage 22, RNA in situ) PMID:10051737; (NF stage 28, RNA in situ) PMID:10051737; 1 more
- mustn1.L: (NF stage 39, RNA in situ) PMID:22281807
- mxd1.L: (NF stage 27, RNA in situ) PMID:15973701; (NF stage 17, RNA in situ) PMID:15973701; 1 more
- mxd3.L: (NF stage 23, RNA in situ) PMID:15973701; (NF stage 27, RNA in situ) PMID:15973701; 1 more
- mxi1.L: (NF stage 27, RNA in situ) PMID:16457797; (NF stage 22, RNA in situ) PMID:16457797; 2 more
- mybl2.S: (NF stage 28, RNA in situ) PMID:10187816; (NF stage 29 and 30, RNA in situ) PMID:10187816; 2 more
- myc.L: (NF stage 27 to 28, RNA in situ) PMID:18469221; (NF stage 35 and 36, RNA in situ) PMID:18469221
- myc.S: (NF stage 28, RNA in situ) PMID:10373021; (NF stage 24 to 25, RNA in situ) PMID:10373021
- mycn.L: (NF stage 37 and 38 to 45, RNA in situ) PMID:38860486; (NF stage 41 to 47, RNA in situ) PMID:38860486; 1 more
- mycn.S: (NF stage 31, RNA in situ) PMID:21205791
- myf5.L (myogenic factor 5 L homeolog): (NF stage 35 and 36, RNA in situ) PMID:16248994; (NF stage 28, RNA in situ) PMID:22954963; 3 more
- myf6.L (myogenic factor 6 L homeolog): (NF stage 31 to 32, RNA in situ) PMID:20209434
- myh11.S: (NF stage 42, RNA in situ) PMID:21531708
- myh9.L: (NF stage 28, RNA in situ) PMID:15977180; (NF stage 33 and 34, RNA in situ) PMID:15977180
- myl11.L: (NF stage 48 to 49, RNA in situ) PMID:32678123
- myo10.2.S: (NF stage 26, RNA in situ) PMID:19712673; (NF stage 28, RNA in situ) PMID:28870996
- myo10.L: (NF stage 33 and 34, RNA in situ) PMID:19718754; (NF stage 37 and 38, RNA in situ) PMID:19718754; 3 more
- myod1.S: (NF stage 31, RNA in situ) PMID:11784034; (NF stage 18, RNA in situ) PMID:12506010
- myt1.L: (NF stage 14, RNA in situ) PMID:23824578; (NF stage 16, RNA in situ) PMID:22001922; 4 more
- myt1.S: (NF stage 17 to 18, RNA in situ) PMID:26084567; (NF stage 20, RNA in situ) PMID:25490266; 12 more
- n4bp3.L: (NF stage 22, RNA in situ) PMID:28104388; (NF stage 28, RNA in situ) PMID:28104388; 3 more
- n4bp3.S: (NF stage 26, RNA in situ) PMID:24044555; (NF stage 28, RNA in situ) PMID:24044555; 3 more
- nap1l1.S: (NF stage 29 and 30, RNA in situ) PMID:14550533; (NF stage 33 and 34, RNA in situ) PMID:14550533; 3 more
- nasp.S: (NF stage 29 and 30, RNA in situ) PMID:15614765
- nbl1.L: (NF stage 29 and 30 to 37/38, RNA in situ) PMID:11520677; (NF stage 37 and 38, RNA in situ) PMID:11520677; 1 more
- ncam1.L: (NF stage 20, RNA in situ) PMID:9238023; (NF stage 26, RNA in situ) PMID:25157132; 3 more
- ncam1.S: (NF stage 29 and 30 to 33/34, RNA in situ) PMID:12456713; (NF stage 16, RNA in situ) PMID:19913009; 16 more
- ncoa1.L: (NF stage 32, RNA in situ) PMID:22196400
- ncoa2.L: (NF stage 32 to 46, RNA in situ) PMID:22196400; (NF stage 32, RNA in situ) PMID:22196400
- ncoa2.S: (NF stage 20, RNA in situ) PMID:10704837
- ncoa3.L: (NF stage 32, RNA in situ) PMID:22196400
- ncor2.S (nuclear receptor corepressor 2 S homeolog): (NF stage 26, RNA in situ) PMID:16500640
- ncs1.L: (NF stage 1 to 66, RNA in situ) PMID:7644528
- nde1.L: (NF stage 26, RNA in situ) PMID:11163258
- ndrg1.L: (NF stage 22 to 26, RNA in situ) PMID:12915320; (NF stage 28 to 39, RNA in situ) PMID:12915320
- nedd4.L: (NF stage 32, RNA in situ) PMID:28104388; (NF stage 35 and 36, RNA in situ) PMID:28104388
- nedd9.S: (NF stage 13 to 29/30, RNA in situ) PMID:15763213
- neff1.L (neuronal intermediate filament family member 1 L homeolog): (NF stage 42, RNA in situ) PMID:10870090; (NF stage 32, RNA in situ) PMID:10870090; 6 more
- nefl.L: (NF stage 33 and 34 to 35/36, RNA in situ) PMID:10870090; (NF stage 66, RNA in situ) PMID:8989651
- nefm.L: (NF stage 23, RNA in situ) PMID:21529371; (NF stage 39 to 40, RNA in situ) PMID:18725517; 2 more
- nek2l.S: (NF stage 33 and 34, RNA in situ) PMID:21282601
- nelfa.L: (NF stage 39, RNA in situ) PMID:31031646; (NF stage 25, RNA in situ) PMID:31031646; 2 more
- nemp1.S: (NF stage 20, RNA in situ) PMID:19167377; (NF stage 28, RNA in situ) PMID:19167377
- neo1.L: (NF stage 29 and 30 to 31, RNA in situ) PMID:16836993
- nes.S: (NF stage 33 and 34, RNA in situ) PMID:19944089; (NF stage 50, RNA in situ) PMID:26996101; 1 more
- net1.L (neuroepithelial cell transforming 1 L homeolog): (NF stage 24, RNA in situ) PMID:15008826
- neurl1.L: (NF stage 4 (8-cell) to 23, RNA in situ) PMID:11740941
- neurod1.L: (NF stage 13 to 21, RNA in situ) PMID:25448693; (NF stage 28, RNA in situ) PMID:9739133; 34 more
- neurod1.S: (NF stage 26, RNA in situ) PMID:18571637; (NF stage 26, RNA in situ) PMID:17434474; 3 more
- neurod4.L: (NF stage 18, RNA in situ) PMID:16112102; (NF stage 14, RNA in situ) PMID:26084567; 1 more
- neurod6.L: (NF stage 35 and 36 to 54, RNA in situ) PMID:11231075
- neurog1.L: (NF stage 28, RNA in situ) PMID:27576864; (NF stage 28, RNA in situ) PMID:25468942; 16 more
- neurog2.L: (NF stage 13 to 21, RNA in situ) PMID:25448693; (NF stage 11.5, RNA in situ) PMID:16457797; 38 more
- neurog2.S: (NF stage 25 to 28, RNA in situ) PMID:16397897; (NF stage 21, RNA in situ) PMID:16397897; 1 more
- neurog3.S: (NF stage 14 to 16, RNA in situ) PMID:19161242; (NF stage 41 to 43, RNA in situ) PMID:19161242; 2 more
- nf2.L: (NF stage 40, RNA in situ) PMID:26344136
- nf2.S: (NF stage 40, RNA in situ) PMID:26344136
- nfatc3.S: (NF stage 21, RNA in situ) PMID:16571629; (NF stage 28, RNA in situ) PMID:16571629; 2 more
- nfib.L: (NF stage 20, RNA in situ) PMID:30071218
- nfkb2.L: (NF stage 22 to 44, RNA in situ) PMID:9461408
- nfya.S: (NF stage 24 to 42, RNA in situ) PMID:25403746; (NF stage 18 to 20, RNA in situ) PMID:25403746
- ngfr.L: (NF stage 40, RNA in situ) PMID:17521450; (NF stage 39 to 46, RNA in situ) PMID:11598917; 1 more
- nhlh1.L: (NF stage 35 and 36, RNA in situ) PMID:10603358; (NF stage 23, RNA in situ) PMID:21529371; 5 more
- nkain4.L: (NF stage 22, RNA in situ) PMID:15614783
- nkx1-2.L: (NF stage 25, RNA in situ) PMID:12710955; (NF stage 29 and 30, RNA in situ) PMID:12710955; 1 more
- nkx2-1.L: (NF stage 22, RNA in situ) PMID:12930779; (NF stage 22, RNA in situ) PMID:10960795; 40 more
- nkx2-2.L: (NF stage 22 to 44, RNA in situ) PMID:16687448; (NF stage 22, RNA in situ) PMID:27158779
- nkx2-2.S: (NF stage 23, RNA in situ) PMID:9199373; (NF stage 35 and 36, RNA in situ) PMID:24072710; 6 more
- nkx2-3.S: (NF stage 27 to 29/30, RNA in situ) PMID:11076677; (NF stage 27 to 28, RNA in situ) PMID:11076677; 1 more
- nkx2-4.L: (NF stage 22 to 37/38, RNA in situ) PMID:10960795; (NF stage 28, RNA in situ) PMID:17511981; 1 more
- nkx2-5.L: (NF stage 33 and 34, RNA in situ) PMID:19765572; (NF stage 32, RNA in situ) PMID:11076677; 1 more
- nkx2-6.L: (NF stage 32, RNA in situ) PMID:11076677
- nkx3-3.S: (NF stage 35 and 36, RNA in situ) PMID:25446275; (NF stage 33 and 34, RNA in situ) PMID:25446275
- nkx6-1.L: (NF stage 14 to 17, RNA in situ) PMID:21035438; (NF stage 14, RNA in situ) PMID:21035438; 5 more
- nkx6-2.L: (NF stage 14 to 17, RNA in situ) PMID:21035438; (NF stage 14, RNA in situ) PMID:21035438; 5 more
- nkx6-3.L: (NF stage 2 (2-cell) to 44, RNA in situ) PMID:17450377
- nlk.2.L: (NF stage 26, RNA in situ) PMID:19933839
- nlk.L: (NF stage 26, RNA in situ) PMID:19933839; (NF stage 35 and 36, RNA in situ) PMID:12047350; 2 more
- nmb.S: (NF stage 1 to 66, RNA in situ) PMID:1409705
- nme2.L: (NF stage 33 and 34, RNA in situ) PMID:19123928; (NF stage 16 to 28, RNA in situ) PMID:9496785
- nme4.L: (NF stage 32, RNA in situ) PMID:19123928; (NF stage 35 and 36, RNA in situ) PMID:19123928; 1 more
- noct.L: (NF stage 39, RNA in situ) PMID:18716681; (NF stage 28, RNA in situ) PMID:18716681
- nog.L: (NF stage 15, RNA in situ) PMID:27389985; (NF stage 18, RNA in situ) PMID:27389985; 5 more
- nog2.L: (NF stage 24, RNA in situ) PMID:16168719; (NF stage 26, RNA in situ) PMID:16168719; 2 more
- nog4.L: (NF stage 25, RNA in situ) PMID:27389985
- nog4.S: (NF stage 26, RNA in situ) PMID:16168719; (NF stage 24, RNA in situ) PMID:16168719
- nono.L: (NF stage 23, RNA in situ) PMID:22252489; (NF stage 20, RNA in situ) PMID:16281171; 1 more
- nop14.L: (NF stage 23 to 25, RNA in situ) PMID:24155242; (NF stage 32, RNA in situ) PMID:24155242; 1 more
- nop58.L: (NF stage 18 to 22, RNA in situ) PMID:15614783
- nos1.L: (NF stage 43 to 47, RNA in situ) PMID:11698593
- nos1.S: (NF stage 47, RNA in situ) PMID:11698593
- not.L: (NF stage 23, RNA in situ) PMID:7916680; (NF stage 26 to 31, RNA in situ) PMID:7916680; 5 more
- not.S (notochord homeobox S homeolog): (NF stage 32, RNA in situ) PMID:9533951; (NF stage 29 and 30, RNA in situ) PMID:9533951; 1 more
- notch1.L: (NF stage 40, RNA in situ) PMID:12877990; (NF stage 45, RNA in situ) PMID:12877990
- notch1.S: (NF stage 29 and 30, RNA in situ) PMID:12967562; (NF stage 10.25 to 13, RNA in situ) PMID:12668635; 3 more
- nphs2.L: (NF stage 35 and 36, RNA in situ) PMID:20431116
- nppc.L: (NF stage 32, RNA in situ) PMID:37162198
- npr2.L: (NF stage 17, RNA in situ) PMID:37162198
- npr3.L: (NF stage 32, RNA in situ) PMID:37162198; (NF stage 29 and 30, RNA in situ) PMID:37162198; 3 more
- nr2e1.S: (NF stage 35 and 36, RNA in situ) PMID:17486544; (NF stage 33 and 34, RNA in situ) PMID:17486544; 1 more
- nr2e3.S: (NF stage 35 and 36, RNA in situ) PMID:17486544
- nr2f2.L: (NF stage 37 and 38, RNA in situ) PMID:8652410; (NF stage 25, RNA in situ) PMID:8652410; 5 more
- nr2f5.S: (NF stage 31, RNA in situ) PMID:8652410; (NF stage 28, RNA in situ) PMID:8652410; 2 more
- nr3c1.L: (NF stage 22, RNA in situ) PMID:8135817
- nradd.L: (NF stage 66, RNA in situ) PMID:17502112
- nradd.S: (NF stage 35 and 36, RNA in situ) PMID:15533829
- nrarp.L: (NF stage 14, RNA in situ) PMID:29518376
- nrarp.S: (NF stage 29 and 30, RNA in situ) PMID:9831640; (NF stage 29 and 30, RNA in situ) PMID:11744373; 8 more
- nrcam.L: (NF stage 1 to 66, RNA in situ) PMID:27942869
- nrf1.S: (NF stage 29 and 30, RNA in situ) PMID:20503379
- nrg1.L (neuregulin 1 L homeolog): (NF stage 20 to 40, RNA in situ) PMID:10383827; (NF stage 66, RNA in situ) PMID:17007820
- nrn1.L: (NF stage 24, RNA in situ) PMID:11406826; (NF stage 47, RNA in situ) PMID:11406826; 3 more
- nrp1.L: (NF stage 29 and 30, RNA in situ) PMID:7671801; (NF stage 29 and 30, RNA in situ) PMID:15328021; 29 more
- nrp2.L: (NF stage 20, RNA in situ) PMID:18985750; (NF stage 28, RNA in situ) PMID:18985750; 2 more
- nrxn2.L: (NF stage 32, RNA in situ) PMID:16323076
- nrxn3.L: (NF stage 32, RNA in situ) PMID:16323076; (NF stage 24, RNA in situ) PMID:16323076
- nsd2.L (nuclear receptor binding SET domain protein 2 L homeolog): (NF stage 26 to 32, RNA in situ) PMID:28634230; (NF stage 25 to 35/36, RNA in situ) PMID:31031646; 3 more
- ntn1.L: (NF stage 21, RNA in situ) PMID:12421719; (NF stage 35 and 36, RNA in situ) PMID:21276789; 5 more
- ntrk1.L: (NF stage 28, RNA in situ) PMID:30917309
- ntrk2.L (neurotrophic receptor tyrosine kinase 2 L homeolog): (NF stage 66, RNA in situ) PMID:17502112; (NF stage 28, RNA in situ) PMID:30917309
- ntrk3.L (neurotrophic receptor tyrosine kinase 3 L homeolog): (NF stage 28, RNA in situ) PMID:30917309
- nuak1.L: (NF stage 23, RNA in situ) PMID:16790480; (NF stage 13 to 21, RNA in situ) PMID:16790480; 1 more
- nubp1.L: (NF stage 22, RNA in situ) PMID:23685253; (NF stage 29 and 30, RNA in situ) PMID:23685253
- nucb1.L: (NF stage 32, RNA in situ) PMID:22196400
- nucb2.L (nucleobindin 2 L homeolog): (NF stage 32, RNA in situ) PMID:22196400
- nucleolin.L: (NF stage 32, RNA in situ) PMID:35041640; (NF stage 25, RNA in situ) PMID:35041640
- numbl.L: (NF stage 11 to 29/30, RNA in situ) PMID:24125469
- nup188.S (nucleoporin 188kDa S homeolog): (NF stage 33 and 34, RNA in situ) PMID:21282601
- nup93.L: (NF stage 33 and 34, RNA in situ) PMID:8952061; (NF stage 26, RNA in situ) PMID:8952061
- nupr1.L: (NF stage 22, RNA in situ) PMID:11737149; (NF stage 29 and 30, RNA in situ) PMID:11737149
- oat.L: (NF stage 1 to 28, RNA in situ) PMID:25783604
- obscn.L: (NF stage 27, RNA in situ) PMID:22826267
- odad4.L (outer dynein arm docking complex subunit 4 L homeolog): (NF stage 14, RNA in situ) PMID:22227339; (NF stage 24, RNA in situ) PMID:22227339; 1 more
- odc1.L: (NF stage 33 and 34, RNA in situ) PMID:11287202
- ogt.L: (NF stage 26 to 32, RNA in situ) PMID:28634230
- olfm1.S: (NF stage 35 and 36, RNA in situ) PMID:11784068; (NF stage 33 and 34, RNA in situ) PMID:11784068; 9 more
- olfm2.L: (NF stage 27, RNA in situ) PMID:11784068; (NF stage 33 and 34, RNA in situ) PMID:11784068; 1 more
- olig4.L: (NF stage 17, RNA in situ) PMID:23685334
- onecut1.L: (NF stage 35 and 36, RNA in situ) PMID:22162130
- opa1.L: (NF stage 23, RNA in situ) PMID:28663132; (NF stage 29 and 30, RNA in situ) PMID:28663132
- opn4b.L: (NF stage 56 to 57, RNA in situ) PMID:9419377
- osgep.L: (NF stage 40, RNA in situ) PMID:34619372; (NF stage 17, RNA in situ) PMID:34619372; 4 more
- otop3.L: (NF stage 32, RNA in situ) PMID:12711553
- otub1.L: (NF stage 32, RNA in situ) PMID:22196400
- otx1.L: (NF stage 20, RNA in situ) PMID:25403746; (NF stage 22, RNA in situ) PMID:15614781
- otx2.L: (NF stage 23, RNA in situ) PMID:28104388; (NF stage 23, RNA in situ) PMID:30055071; 18 more
- otx2.S (orthodenticle homeobox 2 S homeolog): (NF stage 25, RNA in situ) PMID:10964470; (NF stage 25, RNA in situ) PMID:9441683; 73 more
- oxsr1.S (oxidative stress responsive kinase 1 S homeolog): (NF stage 33 and 34 to 35/36, RNA in situ) PMID:22791896
- p2rx1.L: (NF stage 27 to 28, RNA in situ) PMID:31402854; (NF stage 33 and 34 to 37/38, RNA in situ) PMID:31402854
- p2ry4.L: (NF stage 21, RNA in situ) PMID:30069871; (NF stage 19, RNA in situ) PMID:30069871; 3 more
- pa2g4.L: (NF stage 28, RNA in situ) PMID:21089078
- pabpn1.S: (NF stage 13 to 21, RNA in situ) PMID:11677061; (NF stage 35 and 36, RNA in situ) PMID:11677061; 3 more
- pafah1b1.S: (NF stage 19, RNA in situ) PMID:22507908; (NF stage 29 and 30, RNA in situ) PMID:22507908
- pak1.S: (NF stage 66, RNA in situ) PMID:10794083; (NF stage 37 and 38, RNA in situ) PMID:10794083
- pak3.L: (NF stage 14, RNA in situ) PMID:16457797; (NF stage 15, RNA in situ) PMID:24125469; 1 more
- pard6b.S: (NF stage 28, RNA in situ) PMID:10704862; (NF stage 13 to 21, RNA in situ) PMID:10704862
- parn.L: (NF stage 32, RNA in situ) PMID:28096217
- pax2.L: (NF stage 16, RNA in situ) PMID:21035438; (NF stage 16, RNA in situ) PMID:22564795; 89 more
- pax3.L: (NF stage 31 to 32, RNA in situ) PMID:32607799; (NF stage 22, RNA in situ) PMID:29522707; 4 more
- pax3.S: (NF stage 23, RNA in situ) PMID:23813905; (NF stage 25, RNA in situ) PMID:20116373; 26 more
- pax5.L: (NF stage 24, RNA in situ) PMID:10322629
- pax6.L: (NF stage 23 to 26, RNA in situ) PMID:8989662; (NF stage 27, RNA in situ) PMID:22826267; 94 more
- pax6.S: (NF stage 16, RNA in situ) PMID:21035438; (NF stage 14 to 20, RNA in situ) PMID:16914488
- pax7.L: (NF stage 33 and 34 to 35/36, RNA in situ) PMID:26042028; (NF stage 39, RNA in situ) PMID:26042028; 10 more
- pax8.L: (NF stage 35 and 36, RNA in situ) PMID:10535314; (NF stage 33 and 34, RNA in situ) PMID:25651461; 6 more
- pbrm1.L: (NF stage 26 to 32, RNA in situ) PMID:28634230
- pbx1.S: (NF stage 26, RNA in situ) PMID:11960001; (NF stage 28, RNA in situ) PMID:25403746; 2 more
- pcdh1.L: (NF stage 28, RNA in situ) PMID:11944936
- pcdh10.L (protocadherin 10 L homeolog): (NF stage 22 to 44, RNA in situ) PMID:16278889
- pcdh18.L: (NF stage 33 and 34, RNA in situ) PMID:20692252
- pcdh18.S: (NF stage 28, RNA in situ) PMID:28870996
- pcdh7.L: (NF stage 28, RNA in situ) PMID:16426602; (NF stage 28, RNA in situ) PMID:9512415
- pcdh8.L: (NF stage 23, RNA in situ) PMID:21529371; (NF stage 15, RNA in situ) PMID:21529371; 1 more
- pcdh9.L: (NF stage 1 to 66, RNA in situ) PMID:25414271
- pced1a.L: (NF stage 29 and 30, RNA in situ) PMID:20503379
- pcna.L: (NF stage 26 to 32, RNA in situ) PMID:28634230; (NF stage 51, RNA in situ) PMID:10870090
- pcna.S: (NF stage 26, RNA in situ) PMID:15533822; (NF stage 28, RNA in situ) PMID:15533822; 5 more
- pcnx1.L: (NF stage 32, RNA in situ) PMID:22196400
- pcnx4.L: (NF stage 32, RNA in situ) PMID:22196400
- pcsk6.L: (NF stage 35 and 36, RNA in situ) PMID:15634697
- pcsk7.L: (NF stage 21 to 22, RNA in situ) PMID:22761776
- pdcd10.S: (NF stage 21, RNA in situ) PMID:16281171
- pdcd4.L: (NF stage 26 to 32, RNA in situ) PMID:28634230
- pdgfra.L: (NF stage 27, RNA in situ) PMID:7655077; (NF stage 21, RNA in situ) PMID:7655077
- pdik1l.S: (NF stage 32, RNA in situ) PMID:21896182
- pdk4.L: (NF stage 29 and 30, RNA in situ) PMID:15614765
- pdzrn3.L: (NF stage 37 and 38, RNA in situ) PMID:26934292; (NF stage 28, RNA in situ) PMID:26934292
- per1.L: (NF stage 37 and 38, RNA in situ) PMID:18716681; (NF stage 27 to 28, RNA in situ) PMID:18716681; 1 more
- per2.L (period circadian regulator 2 L homeolog): (NF stage 27 to 28, RNA in situ) PMID:18716681; (NF stage 35 and 36, RNA in situ) PMID:18716681
- pes1.S: (NF stage 29 and 30, RNA in situ) PMID:20503379
- pfdn6.L (prefoldin subunit 6 L homeolog): (NF stage 33 and 34, RNA in situ) PMID:26009237; (NF stage 22 to 23, RNA in situ) PMID:26009237
- pfdn6.S: (NF stage 27 to 29/30, RNA in situ) PMID:26009237; (NF stage 22 to 23, RNA in situ) PMID:26009237; 2 more
- pfkfb1.S: (NF stage 40, RNA in situ) PMID:23623824; (NF stage 26, RNA in situ) PMID:23623824
- pfkfb2.L: (NF stage 40, RNA in situ) PMID:23623824; (NF stage 26, RNA in situ) PMID:23623824
- pfkfb3.S: (NF stage 18, RNA in situ) PMID:16109038; (NF stage 26, RNA in situ) PMID:23623824; 1 more
- pfkfb4.S (6-phosphofructo-2-kinase/fructose-2,6-biphosphatase 4 S homeolog): (NF stage 40, RNA in situ) PMID:23623824
- pfkp.L: (NF stage 29 and 30, RNA in situ) PMID:15763213
- pgam1.L: (NF stage 33 and 34, RNA in situ) PMID:29158442
- pgam5.L: (NF stage 35 and 36, RNA in situ) PMID:28506997; (NF stage 24, RNA in situ) PMID:28506997; 1 more
- pgat.L: (NF stage 35 and 36, RNA in situ) PMID:30910828
- phb1.L: (NF stage 28, RNA in situ) PMID:21062864; (NF stage 13, RNA in situ) PMID:21062864; 1 more
- pheta2.L: (NF stage 28, RNA in situ) PMID:19681139
- phf1.L: (NF stage 26, RNA in situ) PMID:10545244; (NF stage 33 and 34, RNA in situ) PMID:10545244; 1 more
- phf20l1.L: (NF stage 28, RNA in situ) PMID:18472403
- phox2a.S: (NF stage 13 to 35/36, RNA in situ) PMID:15261839; (NF stage 24, RNA in situ) PMID:18627098; 1 more
- phox2b.S: (NF stage 13 to 35/36, RNA in situ) PMID:15261839
- pias1.L: (NF stage 28, RNA in situ) PMID:21780242
- pias2.L: (NF stage 28, RNA in situ) PMID:21780242
- pias3.L: (NF stage 28, RNA in situ) PMID:21780242; (NF stage 20, RNA in situ) PMID:21780242
- pias4.L: (NF stage 25 to 37/38, RNA in situ) PMID:15496439; (NF stage 26, RNA in situ) PMID:15496439; 3 more
- pik3ca.L: (NF stage 26 to 32, RNA in situ) PMID:28634230
- pim1.L: (NF stage 26 to 32, RNA in situ) PMID:28634230
- pitx1.L: (NF stage 45 to 66, RNA in situ) PMID:11520678; (NF stage 26 to 32, RNA in situ) PMID:11520678
- pitx2.L: (NF stage 32, RNA in situ) PMID:29478852; (NF stage 31, RNA in situ) PMID:19450574; 6 more
- pitx2.S: (NF stage 26 to 32, RNA in situ) PMID:11520678; (NF stage 45 to 66, RNA in situ) PMID:11520678; 6 more
- pitx3.L: (NF stage 33 and 34, RNA in situ) PMID:22826267
- pjvk.L: (NF stage 37 and 38, RNA in situ) PMID:15254896; (NF stage 24, RNA in situ) PMID:15254896; 1 more
- pkd2.L: (NF stage 23, RNA in situ) PMID:30428378; (NF stage 19, RNA in situ) PMID:30428378; 2 more
- pkdcc.2.S: (NF stage 22, RNA in situ) PMID:15614783; (NF stage 10 to 35/36, RNA in situ) PMID:26270962; 2 more
- pkdcc.S: (NF stage 10 to 33/34, RNA in situ) PMID:26270962; (NF stage 35 and 36, RNA in situ) PMID:26270962
- pkm.L: (NF stage 26 to 32, RNA in situ) PMID:28634230
- plekhg4.L: (NF stage 13 to 29/30, RNA in situ) PMID:15763213
- plk1.L: (NF stage 26 to 32, RNA in situ) PMID:28634230
- plxna1.L: (NF stage 28, RNA in situ) PMID:20946874; (NF stage 23, RNA in situ) PMID:20946874
- pmch.L: (NF stage 40 to 66, RNA in situ) PMID:30791235
- pmp22.L: (NF stage 26, RNA in situ) PMID:25616247; (NF stage 29 and 30, RNA in situ) PMID:25616247; 3 more
- pnhd.L: (NF stage 25, RNA in situ) PMID:32859582; (NF stage 19, RNA in situ) PMID:32859582; 1 more
- pnp.L: (NF stage 28, RNA in situ) PMID:19598125; (NF stage 12.5, RNA in situ) PMID:16756679
- pomc.L: (NF stage 29 and 30 to 32, RNA in situ) PMID:2088717; (NF stage 66, RNA in situ) PMID:3566743; 9 more
- popdc1.L: (NF stage 19, RNA in situ) PMID:16407138
- pou2f1.S: (NF stage 25, RNA in situ) PMID:18241856; (NF stage 35 and 36, RNA in situ) PMID:7542467; 7 more
- pou3f1.L: (NF stage 28, RNA in situ) PMID:29877572; (NF stage 33 and 34, RNA in situ) PMID:29877572; 2 more
- pou3f1.S: (NF stage 25, RNA in situ) PMID:1717323; (NF stage 19, RNA in situ) PMID:1717323; 1 more
- pou3f2.L: (NF stage 35 and 36, RNA in situ) PMID:29877572; (NF stage 29 and 30, RNA in situ) PMID:29877572; 5 more
- pou3f2.S: (NF stage 22 to 29/30, RNA in situ) PMID:8887320; (NF stage 29 and 30, RNA in situ) PMID:8887320; 2 more
- pou3f3.L: (NF stage 29 and 30, RNA in situ) PMID:29877572; (NF stage 39, RNA in situ) PMID:29877572; 2 more
- pou3f3.S: (NF stage 33 and 34, RNA in situ) PMID:25446275; (NF stage 35 and 36 to 37/38, RNA in situ) PMID:25446275
- pou3f4.L (POU class 3 homeobox 4 L homeolog): (NF stage 17, RNA in situ) PMID:22252489; (NF stage 33 and 34, RNA in situ) PMID:29877572; 8 more
- pou4f1.L: (NF stage 40, RNA in situ) PMID:17521450; (NF stage 39, RNA in situ) PMID:12620982
- pou4f2.L: (NF stage 18, RNA in situ) PMID:15772131
- pou4f4.L: (NF stage 17, RNA in situ) PMID:27576864; (NF stage 24, RNA in situ) PMID:27576864; 1 more
- pou4f4.S (POU class 4 homeobox 4 S homeolog): (NF stage 18, RNA in situ) PMID:11401395; (NF stage 40, RNA in situ) PMID:11401395; 4 more
- pou5f3.2.L: (NF stage 15, RNA in situ) PMID:23382689; (NF stage 17, RNA in situ) PMID:16651543; 4 more
- pou5f3.L: (NF stage 15, RNA in situ) PMID:23382689
- ppan.L: (NF stage 28, RNA in situ) PMID:21558383; (NF stage 23, RNA in situ) PMID:21558383; 1 more
- ppard.S: (NF stage 31, RNA in situ) PMID:24367589
- pphln1.L (periphilin 1 L homeolog): (NF stage 33 and 34, RNA in situ) PMID:29158442
- ppia.L: (NF stage 15 to 39, RNA in situ) PMID:15533818; (NF stage 32, RNA in situ) PMID:21084603; 1 more
- ppm1d.L (protein phosphatase, Mg2+/Mn2+ dependent 1D L homeolog): (NF stage 26 to 32, RNA in situ) PMID:28634230
- ppp1r2.L: (NF stage 33 and 34, RNA in situ) PMID:29158442
- ppp3ca.L: (NF stage 22, RNA in situ) PMID:10627609; (NF stage 32, RNA in situ) PMID:10627609; 1 more
- pqbp1.L: (NF stage 22, RNA in situ) PMID:25209246; (NF stage 32, RNA in situ) PMID:25209246; 1 more
- prc1.S (protein regulator of cytokinesis 1 S homeolog): (NF stage 27 to 29/30, RNA in situ) PMID:18207743; (NF stage 27, RNA in situ) PMID:18207743
- prdm1.S: (NF stage 18, RNA in situ) PMID:16109038
- prdm10.S: (NF stage 31, RNA in situ) PMID:25690332
- prdm12.L: (NF stage 28, RNA in situ) PMID:26443638; (NF stage 32, RNA in situ) PMID:26443638; 2 more
- prdm13.L: (NF stage 22, RNA in situ) PMID:24370451; (NF stage 40, RNA in situ) PMID:28863786; 12 more
- prdm15.L: (NF stage 33 and 34, RNA in situ) PMID:33593823
- prdm16.S: (NF stage 32, RNA in situ) PMID:16574097; (NF stage 28, RNA in situ) PMID:16574097; 1 more
- prdm2.S: (NF stage 37 and 38, RNA in situ) PMID:25690332
- prdm4.L: (NF stage 31, RNA in situ) PMID:25690332
- prdm6.L (PR domain 6 L homeolog): (NF stage 29 and 30, RNA in situ) PMID:25690332
- prdm8.L: (NF stage 14, RNA in situ) PMID:24370451; (NF stage 23 to 31, RNA in situ) PMID:25690332
- prdx1.L: (NF stage 29 and 30, RNA in situ) PMID:30191719; (NF stage 22, RNA in situ) PMID:28827763; 1 more
- prdx1.S: (NF stage 33 and 34, RNA in situ) PMID:21920462; (NF stage 40 to 41, RNA in situ) PMID:21920462; 3 more
- prdx2.L: (NF stage 23 to 24, RNA in situ) PMID:21920462; (NF stage 40 to 41, RNA in situ) PMID:21920462; 3 more
- prdx3.L: (NF stage 29 and 30, RNA in situ) PMID:30191719
- prdx3.S: (NF stage 23 to 24, RNA in situ) PMID:21920462; (NF stage 27 to 28, RNA in situ) PMID:21920462; 3 more
- prdx5.L (peroxiredoxin 5 L homeolog): (NF stage 40 to 41, RNA in situ) PMID:21920462; (NF stage 33 and 34, RNA in situ) PMID:21920462; 2 more
- prdx6.S: (NF stage 33 and 34, RNA in situ) PMID:21920462
- prickle1.S: (NF stage 17 to 27, RNA in situ) PMID:12128221; (NF stage 26, RNA in situ) PMID:12128221
- prickle2.L: (NF stage 25, RNA in situ) PMID:22028899
- prkag1.L: (NF stage 32, RNA in situ) PMID:22196400
- prkag2.L: (NF stage 32, RNA in situ) PMID:22196400
- prkag3.L: (NF stage 32, RNA in situ) PMID:22196400
- prkcsh.L: (NF stage 28, RNA in situ) PMID:26671672; (NF stage 23, RNA in situ) PMID:26671672; 1 more
- prkd1.L: (NF stage 29 and 30, RNA in situ) PMID:15893974
- prkg1.S: (NF stage 29 and 30, RNA in situ) PMID:15763213
- prl.L: (NF stage 63, RNA in situ) PMID:8103491
- prlr.L: (NF stage 62, RNA in situ) PMID:10830440; (NF stage 53, RNA in situ) PMID:10830440; 3 more

Structure: nervous system
Anatomical system that has as its parts the brain and spinal cord, nerves, ganglia, and parts of the receptor organs and that receives and interprets stimuli and transmits impulses to the effector organs.
Identifier: XAO:0000177
Parent terms: is a anatomical system
Child terms with annotated genes: sensory system (1619)
